Infant, Premature
Homo sapiens, Enrichr library DisGeNET

Set type: genes associated with a disease
Resource: https://www.disgenet.org

Genes (277):
AADAC, ABCA3, ABCB1, ABCB11, ABCC8, ACAD8, ACP1, AFF1, AGER, AGTR1, ANGPT1, ANO9, APRT, ARFGEF2, ARHGEF7, ARID1A, ARTN, ASCC1, BDNF, BPI, BRAF, CALM2, CALM3, CAP1, CAPNS1,
CAPNS2, CAT, CBS, CCL5, CCN2, CCNL1, CCR5, CCR8, CD14, CD28, CD40, CDKL5, CELA3B, CETP, CHP1, CHPF, CHRNA4, CHSY1, CLC, COL1A2, COMT, COX8A, CRYL1, CSF2, CTAA1,
CXCL8, CYP11A1, CYP1A1, CYP24A1, CYP2B6, CYP2C8, CYP2C9, CYP2D6, DAAM1, DAP, DEFB4A, DEFB4B, DGKE, DGUOK, DICER1, DNMT3A, DNMT3B, DRD4, EGF, EGFR, EML2, EML5, ENOSF1, ERVK-11, ERVK-19,
ERVK-20, ERVW-1, ESR2, ETV6, F5, FBXW4, FCGR2B, FCGR2C, FCN2, FGF13, FLT3, FOXF1, FOXG1, FOXP3, FZD4, G6PD, GAA, GAD1, GATA3, GLUD1, GNAS, GNPAT, GP1BA, GRIA2, GRM2,
GSTM1, GSTT2B, H6PD, HACD1, HBA2, HGF, HLA-DQA1, HLA-DQB1, HLA-DQB2, HLA-DRB1, HSD11B2, HSP90AA1, ICAM1, IDS, IFNA13, IFNG, IGF1, IGF2R, IHH, IL10, IL10RA, IL12A, IL17A, IL17RA, IL1B,
IL2, IL20, IL5, IL5RA, IL7, INTS2, IRX2, ITGB3, KCNQ3, KDR, KIR3DL1, KMT2A, KRAS, LAMC2, LCT, LNPEP, LOC102724560, LOXL2, MAGED2, MBD1, MBD4, MBL2, MBL3P, MBNL1, MBNL2,
MECP2, MLLT11, MME, MOK, MRI1, MRPL28, MSMB, MST1, MT-CO2, MTR, MUSK, MYC, MYCN, NECTIN1, NFKB1, NME1, NOD1, NOS2, NOTCH2, NR1I2, NRSN1, NTRK1, NTRK2, NTRK3, NXF1,
NXT1, OPRK1, OPRM1, P3H1, PADI1, PBX1, PC, PCDHB@, PDIA2, PGF, PHOX2B, PLAGL1, PLCE1, PML, POTEF, PPARGC1A, PRH1, PRH2, PRL, PRPH2, PSMB6, PTGDS, PTGS2, RAPSN, RASGRF1,
RBM45, RECQL4, RFC1, RIMS2, RN7SL263P, RNU1-4, RO60, RUNX1, RUNX1T1, SEC14L2, SELENBP1, SERPINB1, SERPINB6, SETD2, SFTPA1, SFTPA2, SFTPB, SFTPC, SFTPD, SHBG, SI, SLC19A1, SLC20A1, SLC29A1, SLC39A1,
SLC3A2, SLC46A1, SLC6A3, SLC6A4, SLCO6A1, SMN2, SNRPN, SNURF, SOD1, SOD2, SORBS1, SOS1, SSB, STAT3, STMN1, SUB1, SUFU, TACC2, TADA1, TADA2A, TBC1D9, TBX5, TGFB1, TGIF1, TIMP3,
TLR4, TLR6, TLR8, TLR9, TM7SF2, TMED2, TMPRSS13, TNC, TNF, TNFSF13, TPGS2, TPPP, TRG, TRGC1, TRIM21, TSLP, TST, TTF1, TXNRD1, UBL4A, UGDH, UGT1A, USO1, VEGFA, VPS51,
WDR20, YY1
